# PSME1

Organism: Homo sapiens
Source: Harmonizome dataset Pathway Commons Protein-Protein Interactions
Set type: interacting protein
Association: protein-protein associations from low-throughput or high-throughput protein-protein interaction data
Measurement: association by data aggregation

proteasome (prosome, macropain) activator subunit 1 (PA28 alpha). The 26S proteasome is a multicatalytic proteinase complex with a highly ordered structure composed of 2 complexes, a 20S core and a 19S regulator. The 20S core is composed of 4 rings of 28 non-identical subunits; 2 rings are composed of 7 alpha subunits and 2 rings are composed of 7 beta subunits. The 19S regulator is composed of a base, which contains 6 ATPase subunits and 2 non-ATPase subunits, and a lid, which contains up to 10 non-ATPase subunits. Proteasomes are distributed throughout eukaryotic cells at a high concentration and cleave peptides in an ATP/ubiquitin-dependent process in a non-lysosomal pathway. An essential function of a modified proteasome, the immunoproteasome, is the processing of class I MHC peptides. The immunoproteasome contains an alternate regulator, referred to as the 11S regulator or PA28, that replaces the 19S regulator. Three subunits (alpha, beta and gamma) of the 11S regulator have been identified. This gene encodes the alpha subunit of the 11S regulator, one of the two 11S subunits that is induced by gamma-interferon. Three alpha and three beta subunits combine to form a heterohexameric ring. Alternative splicing results in multiple transcript variants. [provided by RefSeq, Jul 2013] (NCBI Entrez Gene Database, 5720)

Genes (134):
- ADRM1 (ADRM1 26S proteasome ubiquitin receptor)
- AIMP2 (aminoacyl tRNA synthetase complex interacting multifunctional protein 2)
- AMER1 (APC membrane recruitment protein 1)
- ANAPC1 (anaphase promoting complex subunit 1)
- ANAPC10 (anaphase promoting complex subunit 10)
- ANAPC11 (anaphase promoting complex subunit 11)
- ANAPC2 (anaphase promoting complex subunit 2)
- ANAPC4 (anaphase promoting complex subunit 4)
- ANAPC5 (anaphase promoting complex subunit 5)
- ANAPC7 (anaphase promoting complex subunit 7)
- APC (APC regulator of Wnt signaling pathway)
- APP (amyloid beta precursor protein)
- ATP1B1 (ATPase Na+/K+ transporting subunit beta 1)
- AXIN1 (axin 1)
- BAG3 (BAG cochaperone 3)
- BTRC (beta-transducin repeat containing E3 ubiquitin protein ligase)
- BUB1B (BUB1 mitotic checkpoint serine/threonine kinase B)
- BUB3 (BUB3 mitotic checkpoint protein)
- CCNA1 (cyclin A1)
- CCNA2 (cyclin A2)
- CCNE1 (cyclin E1)
- CCNE2 (cyclin E2)
- CDC16 (cell division cycle 16)
- CDC20 (cell division cycle 20)
- CDC23 (cell division cycle 23)
- CDC26 (cell division cycle 26)
- CDC27 (cell division cycle 27)
- CDC37 (cell division cycle 37, HSP90 cochaperone)
- CDK1 (cyclin dependent kinase 1)
- CDK2 (cyclin dependent kinase 2)
- CHD3 (chromodomain helicase DNA binding protein 3)
- CKS1B (CDC28 protein kinase regulatory subunit 1B)
- CSE1L (chromosome segregation 1 like)
- CSNK1A1 (casein kinase 1 alpha 1)
- CUL1 (cullin 1)
- CUL3 (cullin 3)
- CUL5 (cullin 5)
- EIF6 (eukaryotic translation initiation factor 6)
- ELOB (elongin B)
- ELOC (elongin C)
- EMD (emerin)
- EMG1 (EMG1 N1-specific pseudouridine methyltransferase)
- FZR1 (fizzy and cell division cycle 20 related 1)
- GLI3 (GLI family zinc finger 3)
- GRB2 (growth factor receptor bound protein 2)
- GSK3B (glycogen synthase kinase 3 beta)
- HECW1 (HECT, C2 and WW domain containing E3 ubiquitin protein ligase 1)
- HNRNPD (heterogeneous nuclear ribonucleoprotein D)
- ITCH (itchy E3 ubiquitin protein ligase)
- ITGB3BP (integrin subunit beta 3 binding protein)
- KIF5B (kinesin family member 5B)
- KLHL12 (kelch like family member 12)
- MAD2L1 (mitotic arrest deficient 2 like 1)
- NAA10 (N-alpha-acetyltransferase 10, NatA catalytic subunit)
- NFKB1 (nuclear factor kappa B subunit 1)
- NUBP2 (NUBP iron-sulfur cluster assembly factor 2, cytosolic)
- NUMB (NUMB endocytic adaptor protein)
- OAZ1 (ornithine decarboxylase antizyme 1)
- OAZ2 (ornithine decarboxylase antizyme 2)
- OAZ3 (ornithine decarboxylase antizyme 3)
- OXCT1 (3-oxoacid CoA-transferase 1)
- PARVB (parvin beta)
- PFDN1 (prefoldin subunit 1)
- PHPT1 (phosphohistidine phosphatase 1)
- PIK3R3 (phosphoinositide-3-kinase regulatory subunit 3)
- PPP2CA (protein phosphatase 2 catalytic subunit alpha)
- PPP2CB (protein phosphatase 2 catalytic subunit beta)
- PPP2R1A (protein phosphatase 2 scaffold subunit Aalpha)
- PPP2R1B (protein phosphatase 2 scaffold subunit Abeta)
- PPP2R5A (protein phosphatase 2 regulatory subunit B'alpha)
- PPP2R5B (protein phosphatase 2 regulatory subunit B'beta)
- PPP2R5C (protein phosphatase 2 regulatory subunit B'gamma)
- PPP2R5D (protein phosphatase 2 regulatory subunit B'delta)
- PPP2R5E (protein phosphatase 2 regulatory subunit B'epsilon)
- PRDX3 (peroxiredoxin 3)
- PRICKLE1 (prickle planar cell polarity protein 1)
- PRKN (parkin RBR E3 ubiquitin protein ligase)
- PSMA1 (proteasome 20S subunit alpha 1)
- PSMA2 (proteasome 20S subunit alpha 2)
- PSMA3 (proteasome 20S subunit alpha 3)
- PSMA4 (proteasome 20S subunit alpha 4)
- PSMA6 (proteasome 20S subunit alpha 6)
- PSMA7 (proteasome 20S subunit alpha 7)
- PSMB1 (proteasome 20S subunit beta 1)
- PSMB10 (proteasome 20S subunit beta 10)
- PSMB2 (proteasome 20S subunit beta 2)
- PSMB3 (proteasome 20S subunit beta 3)
- PSMB6 (proteasome 20S subunit beta 6)
- PSMB7 (proteasome 20S subunit beta 7)
- PSMB8 (proteasome 20S subunit beta 8)
- PSMB9 (proteasome 20S subunit beta 9)
- PSMC1 (proteasome 26S subunit, ATPase 1)
- PSMC2 (proteasome 26S subunit, ATPase 2)
- PSMC4 (proteasome 26S subunit, ATPase 4)
- PSMC5 (proteasome 26S subunit, ATPase 5)
- PSMC6 (proteasome 26S subunit, ATPase 6)
- PSMD1 (proteasome 26S subunit, non-ATPase 1)
- PSMD12 (proteasome 26S subunit, non-ATPase 12)
- PSMD14 (proteasome 26S subunit, non-ATPase 14)
- PSMD6 (proteasome 26S subunit, non-ATPase 6)
- PSME2 (proteasome activator subunit 2)
- PSRC1 (proline and serine rich coiled-coil 1)
- RBBP6 (RB binding protein 6, ubiquitin ligase)
- RBX1 (ring-box 1)
- REL (REL proto-oncogene, NF-kB subunit)
- RELA (RELA proto-oncogene, NF-kB subunit)
- RNF146 (ring finger protein 146)
- RPP14 (ribonuclease P/MRP subunit p14)
- RPS27A (ribosomal protein S27a)
- SEM1 (SEM1 26S proteasome subunit)
- SETDB1 (SET domain bifurcated histone lysine methyltransferase 1)
- SKP1 (S-phase kinase associated protein 1)
- SKP2 (S-phase kinase associated protein 2)
- SMN2 (survival of motor neuron 2, centromeric)
- SMURF2 (SMAD specific E3 ubiquitin protein ligase 2)
- SUFU (SUFU negative regulator of hedgehog signaling)
- TK1 (thymidine kinase 1)
- TNKS (tankyrase)
- TNKS2 (tankyrase 2)
- TUBB2A (tubulin beta 2A class IIa)
- TUBB4B (tubulin beta 4B class IVb)
- TUBG1 (tubulin gamma 1)
- UBA52 (ubiquitin A-52 residue ribosomal protein fusion product 1)
- UBB (ubiquitin B)
- UBC (ubiquitin C)
- UBD (ubiquitin like modifier D)
- UBE2C (ubiquitin conjugating enzyme E2 C)
- UBE2D1 (ubiquitin conjugating enzyme E2 D1)
- UBE2E1 (ubiquitin conjugating enzyme E2 E1)
- UBL7 (ubiquitin like 7)
- USP22 (ubiquitin specific peptidase 22)
- USP5 (ubiquitin specific peptidase 5)
- VCL (vinculin)
- VIM (vimentin)

Link: http://www.ncbi.nlm.nih.gov/gene/5720
